Organism: Homo sapiens
Source: ChEA3 tissue library, hematopoietic
Content: genes co-expressed with the factor in samples of this tissue

Co-expressed genes (300):
CYCSP11, AC231657.1, RPSAP37, RP11-108K3.5, RP1-102G20.4, RP11-325E5.4, CENPQ, OR4A1P, SENP8, RHOT1P2, CTD-2545M3.6, RP11-313I2.13, KB-1027C11.4, ENPP7P11, ZMYM6, AZIN2, DAPP1, CYCSP12, TWF1P1, LGALS7, ZNF654, L3MBTL3, CSTF2, RP11-178A10.3, ASB9,
RPS6P7, NKAIN3, RPS26P52, DPRXP4, NREP, RFX8, RP11-36C20.1, HS3ST3B1, WDR72, SLC9A6, ZNF382, TYR, ADA2, SPHAR, KRT18P26, TCF23, MAS1, MOGAT3, SNX18P25, CC2D2B, ZNF708, RP11-219H23.1, NUP188, TTYH1, ICA1L,
ZKSCAN3, HAMP, MRE11, CATSPER2P1, Z97634.3, IQANK1, TMEM130, SHE, KCNJ5, AC024937.6, AIPL1, CCDC62, GLB1L3, SNX18P12, SLC28A2, CDON, NPFFR1, AC073065.3, TFAP4, SOX30, ZNF774, SYNRG, BRCA2, RP11-508N22.6, TMIGD2,
SYNPO2L, SPOP, GNE, SLC1A6, SNHG33, YWHAQP5, ZDHHC8BP, SYNJ2BP, FBXO27, CCDC40, TTC16, CHST6, MANSC1, ZNF684, TSPAN10, ADAM29, ANKRD45, CTC-543D15.1, CHRNB4, HMGB1P8, RAP1GDS1, MAST3, KCTD19, HSD17B13, BLM,
CELA2A, GTF2IRD1, DNAH10OS, TINCR, POPDC1, CPT1C, ONECUT3, PMCHL1, LHFPL5, FLJ42102, CA14, HSD17B7, PLEKHG4B, PRR27, PRELP, PRKN, DRAXIN, ACOXL, LRRC74BNL, PLA2G4C, CENPL, TMPRSS11BNL, RP11-90H3.2, MYH7B, PDE4C,
DENND2A, RP11-231P20.2, ANKEF1, PRSS27, PNOC, CMC4, HAP1, RNF222, ZNF969P, CBY1, C3orf70, CA6, VENTXP4, ZNF233, FAM216B, ODAPH, HCAR1, SLC7A9, GGT6, TMEM78, A1BG, FRMPD1, CFAP74, SRGAP3, ZSCAN4,
RP11-564H18.1, RP1-202I21.3, FFAR2, TRMT13, AC010154.2, RP11-627K11.5, FXYD6P3, AC005042.1, AC006499.9, AC007322.5, AC008622.1, AC008641.1, AC011380.1, AC012363.1, AC016734.1, AC018902.1, AC022210.1, AC026449.1, AC055866.1, AC069499.1, AC073130.2, AC091304.1, AC098784.1, AC104581.1, AC105009.1,
AC126407.1, AL049872.1, AL138751.1, AL158839.1, AL356135.1, AP001888.1, CR759815.1, CR847794.1, CT476828.15, CT476828.7, CT476828.8, CTD-2031P19.4, GU182354.5, GU182358.3, HCG19P, IGHD1-1, IGHD1-14, IGHD1-20, IGHD1-26, IGHD1-7, IGHD1OR15-1A, IGHD1OR15-1B, IGHD2-21, IGHD4-11, IGHD4-17,
IGHD4-23, IGHD4-4, IGHD4OR15-4A, IGHD4OR15-4B, IGHD5-12, IGHD5-18, IGHD5-24, IGHD5-5, IGHD5OR15-5A, IGHD5OR15-5B, IGHD6-13, IGHD6-19, IGHD6-25, IGHD6-6, IGHD7-27, IGHV1OR16-2, IGHVIII-22-2, KRT18P53, NMTRS-TGA3-1, RP1-66C13.2, RP11-145M9.2, RP11-157B13.10, RP11-23E10.5, RP11-324E6.8, RP11-395E19.5,
RP11-432M8.4, RP11-435I10.6, RP11-467N20.8, RP11-552E4.4, RP6-166C19.17, RP6-166C19.18, RP6-166C19.20, RP6-166C19.23, RPL41P5, TRBD1, TRDD1, TRDD2, TRDD3, TSPY16P, USP9YP22, USP9YP24, WI2-1043J20.1, GS1-388B5.8, RP11-529J17.5, AC087651.1, RP11-17E15.1, TSPY21P, IGHVII-62-1, CYP3A137P, CH17-184J24.5,
RP11-483E23.12, RP11-536P16.11, AC087499.8, AC063956.1, AC063956.2, CTD-2057D4.2, AP000351.4, RP11-507A3.1, RP13-177J6.1, RP13-177J6.2, CT47A6, TRAPPC2P9, AC137527.2, GU182354.3, RP1-37N7.7, RP11-105L10.1, AC006335.10, ELOCP13, RP11-153F5.2, RP5-1193P9.2, CTD-2579N5.4, USHBP1, RP11-42I10.3, TSPY18P, TSPY19P,
KRTAP9-11P, RP11-485B17.12, CH17-223I5.7, SULT2A1, RP4-608O15.3, RP11-1236K1.11, DUX4L12, KRTAP5-14P, RP11-790L1.3, AL135842.1, RP11-492L8.1, CTB-147N14.7, RP6-166C19.12, RP6-166C19.13, RP6-166C19.15, RP6-166C19.16, RP6-166C19.19, RP6-166C19.21, STRA6, REXO1L4P, PRAMEF28P, RP11-568A7.1, AL049794.1, RP11-75A5.1, RPS27AP14

Transcription factor: ZNF630 (zinc finger protein 630)
